Phenotype: resistance to chemicals: increased (sulforaphane)
Species: Saccharomyces cerevisiae S288C
Database: Saccharomyces Genome Database phenotype annotations
Parent terms: is a resistance to chemicals: increased

Genes whose perturbation gives this phenotype (11):
- LCL1 (Lcl1p): null, classical genetics PMID:32391394
- HAT1 (histone acetyltransferase catalytic subunit HAT1): null, classical genetics PMID:32391394
- RPL21B (60S ribosomal protein eL21 RPL21B): null, classical genetics PMID:32391394
- RTF1 (RNA polymerase-associated protein): null, classical genetics PMID:32391394
- RPS23B (40S ribosomal protein uS12 RPS23B): null, classical genetics PMID:32391394
- SUR1 (mannosylinositol phosphorylceramide synthase catalytic subunit SUR1): null, classical genetics PMID:32391394
- RRG8 (Rrg8p): null, classical genetics PMID:32391394
- ECM23 (Ecm23p): null, classical genetics PMID:32391394
- COS12 (Cos12p): null, classical genetics PMID:32391394
- ULA1 (Ula1p): null, classical genetics PMID:32391394
- TRM44 (tRNA (uracil) methyltransferase): null, classical genetics PMID:32391394
